# positive regulation of TORC1 signaling

Organism: Candida albicans SC5314
Source: Gene Ontology annotations
Aspect: biological process
Evidence codes: IBA biological aspect of ancestor; IEA electronic annotation

Any process that activates or increases the frequency, rate or extent of TORC1 signaling.

Genes annotated directly (1):
- RHB1 (putative GTPase): acts upstream of or within, IEA | involved in, IBA

Genes annotated directly: involved in, IBA (7):
CAALFM_C304460WA CAALFM_C702090CA CAALFM_CR01130WA CAALFM_CR03180WA CAALFM_CR10510WA GTR1 SEH1

Identifier: GO:1904263
Synonyms: positive regulation of TORC1 signal transduction; up regulation of TORC1 signal transduction; up regulation of TORC1 signaling; up-regulation of TORC1 signal transduction; up-regulation of TORC1 signaling; upregulation of TORC1 signal transduction
Parent terms: is a positive regulation of TOR signaling; is a regulation of TORC1 signaling
Regulates: positively regulates TORC1 signaling
